Compound: SC-514
Species: Homo sapiens
Database: Probes & Drugs

Targets (4):
- HDAC6 (histone deacetylase 6): biochemical pActivity 5.51
- MAPT (microtubule associated protein tau): biochemical pActivity 4.6
- ALDH1A1 (aldehyde dehydrogenase 1 family member A1): biochemical pActivity 4.62
- IKBKB (inhibitor of nuclear factor kappa B kinase subunit beta): biochemical pActivity 5.7
